TERBUTALINE
Homo sapiens, Probes & Drugs

Targets (10):
- BLM (BLM RecQ like helicase): biochemical pActivity 6.5
- ADRB3 (adrenoceptor beta 3): agonist
- HIF1A (hypoxia inducible factor 1 subunit alpha): biochemical pActivity 8.0
- GRK2 (G protein-coupled receptor kinase 2): biochemical pActivity 5.13
- CASP7 (caspase 7): biochemical pActivity 4.7
- KDM4E (lysine demethylase 4E): biochemical pActivity 4.65
- ADRB1 (adrenoceptor beta 1): antagonist, partial agonist; biochemical pActivity 5.8
- LMNA (lamin A/C): biochemical pActivity 6.8
- ADRB2 (adrenoceptor beta 2): agonist, partial agonist; biochemical pActivity 5.6; cellular pActivity 5.5; drug target
- CASP1 (caspase 1): biochemical pActivity 4.8
